PERK-mediated unfolded protein response
Xenopus laevis, Gene Ontology annotations

The series of molecular signals mediated by the endoplasmic reticulum membrane stress sensor PERK (PKR-like ER kinase). Begins with activation of PERK in response to endoplasmic reticulum (ER) stress and ends with regulation of a downstream cellular process, e.g. transcription. The main substrate of PERK is the translation initiation factor eIF2alpha. Serine-phosphorylation of eIF2alpha by PERK inactivates eIF2alpha and inhibits general protein translation. In addition, eIF2alpha phosphorylation preferentially increases the translation of selective mRNAs such as ATF4 (activating transcription factor 4), which up regulates a subset of UPR genes required to restore folding capacity.

Identifier: GO:0036499
Synonyms: endoplasmic reticulum unfolded protein response; PERK signaling; PERK branch of UPR; PKR-like ER kinase signal transduction; UPR signaling by PERK stress sensor
Parent terms: is a ER-nucleus signaling pathway; is a endoplasmic reticulum unfolded protein response; is a integrated stress response signaling
Aspect: biological process
Evidence codes: ISS sequence or structural similarity

Genes annotated directly (1):
- eif2s1.S (eukaryotic translation initiation factor 2 subunit alpha S homeolog): acts upstream of or within, ISS
